OGG1 (8-oxoguanine DNA glycosylase) (part 2 of 3)
Homo sapiens, TFLink, small- and large-scale evidence

Targets, continued:
GINS2 GINS3 GIP GIPC1 GIPR GIT1 GIT2 GJA3 GJB1 GJB2 GJB3 GJB6 GJC1 GJC2 GJC3 GJD3 GK GK2 GK3 GK5 GLA GLB1L GLB1L3 GLCCI1 GLCE
GLDN GLE1 GLI2 GLI3 GLI4 GLIS1 GLIS3 GLMN GLMP GLOD4 GLP1R GLP2R GLRX3 GLRX5 GLS GLS2 GLT8D1 GLT8D2 GLUD1 GLUL GLYATL1 GLYCTK GLYR1 GMDS GMEB2
GMFB GMFG GMIP GML GMNN GMPPA GMPPB GNA11 GNA12 GNA13 GNA14 GNAI1 GNAI2 GNAL GNAO1 GNAQ GNAS GNAT1 GNAZ GNB1 GNB1L GNB2 GNB3 GNE GNG12
GNG13 GNG4 GNG5 GNGT2 GNL1 GNL2 GNLY GNMT GNPAT GNPDA2 GNPNAT1 GNPTAB GNPTG GOLGA1 GOLGA2 GOLGA4 GOLGA7 GOLGA7B GOLGA8B GOLIM4 GOLM2 GOLPH3 GOLT1A GON7 GOPC
GORASP1 GOSR2 GOT1 GOT2 GP1BB GPAA1 GPALPP1 GPAT3 GPATCH11 GPATCH2L GPBP1 GPC1 GPC2 GPC4 GPCPD1 GPD2 GPER1 GPHN GPI GPIHBP1 GPM6B GPN3 GPR101 GPR107 GPR108
GPR132 GPR137 GPR137B GPR137C GPR143 GPR146 GPR156 GPR157 GPR158 GPR160 GPR161 GPR162 GPR17 GPR176 GPR25 GPR37L1 GPR39 GPR6 GPR63 GPR68 GPR78 GPR83 GPRASP1 GPRASP2 GPRASP3
GPRC5A GPRC5B GPRC5C GPRIN2 GPS1 GPS2 GPSM1 GPSM2 GPSM3 GPT GPT2 GPX1 GPX3 GPX4 GPX7 GRAMD1A GRAMD1B GRAMD2B GRAMD4 GRAP2 GRB10 GRB2 GRB7 GREB1 GREB1L
GREM2 GREP1 GRHL2 GRHL3 GRHPR GRIA2 GRIA4 GRID1 GRID2IP GRIFIN GRIK1 GRIK4 GRIK5 GRIN1 GRIN2A GRIN2B GRIN2C GRIN2D GRIN3B GRINA GRIP2 GRK1 GRK2 GRK4 GRK6
GRM1 GRM3 GRM4 GRM6 GRM8 GRN GRP GRPEL1 GRSF1 GRTP1 GRWD1 GSAP GSC2 GSDMD GSDME GSE1 GSG1L2 GSK3B GSKIP GSN GSPT1 GSTA4 GSTK1 GSTM2 GSTM4
GSTM5 GSTO1 GSTO2 GSTP1 GSTT4 GSTZ1 GSX2 GTF2A1 GTF2A1L GTF2A2 GTF2B GTF2E2 GTF2F1 GTF2F2 GTF2H1 GTF2H3 GTF2H5 GTF2I GTF2IRD1 GTF3A GTF3C1 GTF3C2 GTF3C4 GTF3C5 GTF3C6
GTPBP1 GTPBP10 GTPBP3 GTPBP4 GTPBP6 GTSE1 GTSF1 GUCA2A GUCD1 GUCY1A1 GUCY1A2 GUCY1B1 GUCY2D GUK1 GULP1 GUSB GVQW1 GYG2 H1-0 H1-1 H1-10 H1-4 H1-5 H1-8 H2AC11
H2AC12 H2AC18 H2AC20 H2AC25 H2AC6 H2AC7 H2AJ H2BC11 H2BC12 H2BC13 H2BC14 H2BC15 H2BC17 H2BC21 H2BC26 H2BC4 H2BW2 H3-3A H3-4 H3-5 H3C1 H4C1 H6PD HAAO HACD3
HACE1 HACL1 HACL2 HADHB HAGH HAGHL HAL HAMP HAND1 HAP1 HAPLN2 HAPLN4 HARS1 HARS2 HAS1 HAS3 HAT1 HAUS2 HAUS4 HAUS5 HAUS7 HAUS8 HAVCR1 HBP1 HBS1L
HCCS HCFC1 HCFC1R1 HCFC2 HCN1 HCN3 HCN4 HCRTR1 HDAC1 HDAC10 HDAC11 HDAC2 HDAC3 HDAC4 HDAC5 HDAC6 HDAC7 HDDC2 HDDC3 HDGF HDGFL1 HDGFL2 HDGFL3 HDHD2 HDHD3
HDHD5 HDIP1 HDLBP HEATR4 HEBP1 HEBP2 HECA HECTD1 HECTD2 HECTD4 HECW1 HECW2 HELLS HELT HELZ HELZ2 HEMK1 HEMK2 HENMT1 HERC1 HERC3 HERC4 HERC6 HERPUD1 HERPUD2
HES2 HES4 HES5 HES6 HEXA HEXB HEXD HEXIM2 HEYL HFE HGFAC HGH1 HGS HHAT HHATL HHEX HHIP HIBADH HIBCH HIC1 HIF1A HIF1AN HIF3A HIGD1A HIGD1B
HILPDA HINT1 HINT2 HIP1 HIP1R HIPK2 HIPK3 HIRA HIRIP3 HIVEP2 HJURP HK1 HK2 HK3 HLA-B HLA-C HLA-DMA HLA-DOA HLA-DPA1 HLA-DPB1 HLA-F HLCS HLF HLTF HLX
HM13 HMBOX1 HMCN2 HMG20A HMG20B HMGA1 HMGA2 HMGB1 HMGB2 HMGB3 HMGCL HMGCLL1 HMGCR HMGCS1 HMGCS2 HMGN1 HMGN2 HMGN3 HMGN4 HMGXB3 HMMR HMOX1 HMOX2 HMSD HMX2
HNF1A HNF4A HNF4G HNRNPA0 HNRNPA2B1 HNRNPAB HNRNPD HNRNPDL HNRNPF HNRNPH1 HNRNPH3 HNRNPK HNRNPL HNRNPLL HNRNPM HNRNPU HNRNPUL1 HOGA1 HOMER1 HOMER2 HOMER3 HOMEZ HOOK1 HOOK2 HOOK3
HOPX HORMAD1 HORMAD2 HOXA1 HOXA10 HOXA3 HOXA5 HOXA6 HOXA7 HOXA9 HOXB2 HOXB3 HOXB5 HOXB6 HOXB7 HOXB8 HOXC10 HOXC6 HOXC9 HOXD1 HOXD10 HOXD13 HOXD3 HOXD8 HOXD9
HP1BP3 HPCA HPCAL1 HPCAL4 HPDL HPF1 HPN HPS1 HPS3 HPS4 HPS5 HPSE HR HRAS HRC HRH3 HRK HS3ST1 HS3ST2 HS3ST5 HS6ST1 HS6ST2 HS6ST3 HSBP1 HSBP1L1
HSCB HSD11B1L HSD11B2 HSD17B10 HSD17B12 HSD17B14 HSD17B4 HSD17B6 HSD17B8 HSDL1 HSF1 HSF4 HSP90AA1 HSP90AB1 HSPA12A HSPA12B HSPA14 HSPA1L HSPA2 HSPA4 HSPA4L HSPA6 HSPA8 HSPA9 HSPB1
HSPB6 HSPB7 HSPB8 HSPD1 HSPE1 HSPE1-MOB4 HSPG2 HTATIP2 HTATSF1 HTD2 HTR1B HTR5A HTRA1 HTRA2 HTT HUNK HUS1 HVCN1 HYAL2 HYCC1 HYDIN HYI HYKK HYLS1 HYOU1
IAH1 IARS1 IBA57 ICA1L ICAM1 ICAM3 ICAM5 ICE1 ICE2 ICMT ID1 ID3 IDE IDH1 IDH3G IDI1 IDNK IDS IDUA IER2 IER5L IFFO1 IFFO2 IFI27 IFI27L1
IFI30 IFITM5 IFNAR1 IFNAR2 IFNGR1 IFRD1 IFRD2 IFT140 IFT172 IFT20 IFT25 IFT27 IFT38 IFT46 IFT52 IFT74 IFT80 IGBP1 IGDCC3 IGDCC4 IGF1R IGF2 IGF2BP1 IGF2BP2 IGF2BP3
IGFALS IGFBP1 IGFBP3 IGFBP4 IGFBP5 IGFBP6 IGFL4 IGHD1-1 IGHD3-9 IGHD6-13 IGHD6-19 IGHG3 IGHJ1 IGHJ2 IGHJ3 IGHJ4 IGHJ5 IGHM IGHMBP2 IGLJ1 IGSF1 IGSF3 IGSF9 IGSF9B IHO1
IK IKBIP IKBKB IKBKG IKZF1 IKZF2 IKZF3 IKZF4 IKZF5 IL10RA IL11 IL11RA IL12A IL12B IL13 IL13RA1 IL15 IL15RA IL16 IL17B IL17D IL17RA IL17RB IL17RC IL17RE
IL17REL IL18R1 IL1R1 IL20RA IL21R IL2RB IL34 IL36R IL40 IL5 IL5RA IL6R IL6ST ILF3 ILK IMMP2L IMMT IMP3 IMP4 IMPA1 IMPA2 IMPACT IMPDH1 IMPG1 INA
INAFM2 INAVA INCA1 INCENP INF2 ING1 ING2 ING5 INHA INHBA INKA2 INO80B INO80B-WBP1 INO80E INPP4A INPP5A INPP5D INPP5F INPP5J INPP5K INPPL1 INS-IGF2 INSC INSL5 INSL6
INSM1 INSM2 INSR INSRR INSYN1 INSYN2A INTS1 INTS11 INTS12 INTS13 INTS14 INTS5 INTS6 INTS9 INVS IP6K1 IP6K3 IPO11 IPO13 IPO4 IPO5 IPO7 IPO8 IPPK IQANK1
IQCC IQCH IQCK IQGAP1 IQGAP2 IQGAP3 IQSEC1 IQSEC2 IRAG1 IRAK1 IRAK3 IRAK4 IREB2 IRF1 IRF3 IRF4 IRF5 IRF6 IRF7 IRF8 IRF9 IRGM IRGQ IRS1 IRS2
IRS4 IRX1 IRX2 IRX2-DT IRX3 IRX4 IRX5 IRX6 ISCA2 ISG15 ISG20 ISG20L2 ISL1 ISLR ISLR2 ISM1 ISM2 ISOC2 IST1 ISYNA1 ITGA11 ITGA2 ITGA2B ITGA3 ITGA4
ITGA5 ITGA7 ITGAE ITGAM ITGAV ITGAX ITGB1 ITGB1BP1 ITGB2 ITGB3 ITGB3BP ITGB4 ITGB7 ITGB8 ITGBL1 ITIH4 ITIH5 ITM2C ITPK1 ITPKB ITPR1 ITPR2 ITPRID1 ITPRID2 ITPRIP
ITPRIPL1 ITSN2 IVD IZUMO1 IZUMO2 IZUMO4 JADE1 JADE2 JAG1 JAG2 JAK2 JAK3 JAKMIP3 JARID2 JDP2 JHY JKAMP JMJD4 JMJD6 JMJD7 JMJD8 JOSD2 JPH1 JPH2 JPH3
JPT2 JRK JSRP1 JTB JUN JUNB JUP KALRN KANK1 KANK3 KANK4 KANSL1 KANSL2 KANTR KARS1 KASH5 KAT14 KAT2A KAT6B KAT7 KAT8 KATNAL1 KATNB1 KATNIP KAZALD1
KAZN KBTBD12 KBTBD13 KBTBD2 KBTBD3 KBTBD4 KBTBD8 KCMF1 KCNA1 KCNA2 KCNA3 KCNA5 KCNAB1 KCNAB2 KCNAB3 KCNB1 KCNC1 KCNC2 KCNC3 KCNC4 KCND1 KCND2 KCND3 KCNE3 KCNE5
KCNG1 KCNG2 KCNG3 KCNH3 KCNH4 KCNH5 KCNH6 KCNIP1 KCNIP2 KCNIP3 KCNIP4 KCNJ10 KCNJ11 KCNJ14 KCNJ2 KCNJ3 KCNJ5 KCNJ6 KCNK1 KCNK10 KCNK12 KCNK13 KCNK15 KCNK16 KCNK17
KCNK2 KCNK4 KCNK5 KCNK6 KCNK7 KCNMB4 KCNN1 KCNN2 KCNN3 KCNN4 KCNQ1 KCNQ2 KCNQ3 KCNQ4 KCNQ5 KCNS1 KCNS3 KCNT1 KCNT2 KCP KCTD1 KCTD10 KCTD11 KCTD13 KCTD14
KCTD15 KCTD16 KCTD17 KCTD2 KCTD21 KCTD3 KCTD7 KCTD8 KCTD9 KDELR1 KDF1 KDM2B KDM4A KDM4B KDM4C KDM4D KDM5A KDM5B KDM5C KDM6A KDM6B KDM7A KDR KDSR KEAP1
KGD4 KHDC1 KHDC3L KHDRBS1 KHDRBS2 KHK KHNYN KHSRP KIAA0040 KIAA0319 KIAA0319L KIAA0513 KIAA0586 KIAA0753 KIAA0825 KIAA0930 KIAA1191 KIAA1210 KIAA1217 KIAA1328 KIAA1549 KIAA1586 KIAA1614 KIAA1671 KIAA1755
KIAA1958 KICS2 KIF11 KIF13A KIF14 KIF16B KIF17 KIF18B KIF19 KIF1A KIF1C KIF22 KIF23 KIF25 KIF26A KIF2A KIF3A KIF3C KIF4A KIF4B KIF9 KIFBP KIFC1 KIFC2 KIFC3
KIN KIRREL2 KIRREL3 KISS1R KIT KITLG KLC1 KLC2 KLC3 KLC4 KLF11 KLF13 KLF16 KLF17 KLF3 KLF4 KLF6 KLHDC1 KLHDC2 KLHDC4 KLHDC7A KLHDC7B KLHDC8A KLHDC9 KLHL12
KLHL13 KLHL17 KLHL18 KLHL20 KLHL21 KLHL24 KLHL27 KLHL29 KLHL31 KLHL34 KLHL35 KLHL36 KLHL7 KLK10 KLK11 KLK15 KLK2 KLK6 KLK7 KLK8 KLLN KLRD1 KLRG2 KMT2B KMT2C
KMT2D KMT5A KMT5B KMT5C KNCN KNOP1 KNSTRN KNTC1 KPNA2 KPNA5 KPNB1 KPTN KRABD1 KRABD2 KRABD3 KRABD4 KRCC1 KREMEN2 KRT17 KRT18 KRT23 KRT31 KRT33A KRT33B KRT5
KRT6A KRT7 KRT72 KRT76 KRT78 KRT8 KRT86 KRT9 KRTAP10-10 KRTAP10-12 KRTAP10-2 KRTAP10-6 KRTAP10-9 KRTAP12-3 KRTAP12-4 KRTAP17-1 KRTAP5-1 KRTAP5-10 KRTAP5-11 KRTAP5-2 KRTAP5-5 KRTAP5-7 KRTAP9-1 KRTCAP2 KRTCAP3
KRTDAP KSR1 KSR2 KY L1CAM L2HGDH L3HYPDH L3MBTL1 L3MBTL3 L3MBTL4 LACC1 LACTB LACTB2 LAD1 LAG3 LAGE3 LAIR1 LAMA1 LAMA2 LAMA3 LAMA5 LAMB1 LAMB2 LAMB3 LAMC1
LAMC2 LAMC3 LAMP1 LAMP2 LAMP3 LAMTOR2 LANCL2 LANCL3 LARGE1 LARGE2 LARP1 LARP4 LARP6 LAS1L LASP1 LAT LAT2 LATS1 LATS2 LAYN LBH LBHD1 LBX1 LBX2 LCAT
LCE3A LCK LCLAT1 LCMT1 LCN10 LCN12 LCN15 LCN2 LCN6 LCN8 LCN9 LCNL1 LDAF1 LDAH LDB1 LDHA LDHAL6A LDHAL6B LDHB LDHC LDHD LDLR LDLRAD4 LDLRAP1 LDOC1
LEFTY1 LEFTY2 LEKR1 LEMD1 LENG8 LEP LEPR LETM1 LETM2 LFNG LGALS1 LGALS3 LGALS3BP LGALS4 LGALS8 LGI4 LGMN LGR5 LGR6 LHCGR LHFPL1 LHFPL2 LHFPL3 LHFPL4 LHFPL5
LHFPL7 LHPP LHX1 LHX2 LHX3 LHX4 LHX5 LHX6 LHX9 LIF LIFR LIG1 LILRA4 LILRB1 LILRB3 LIMD1 LIMD2 LIME1 LIMK1 LIMK2 LIMS1 LIMS2 LIN28A LIN28B LIN37
LIN52 LIN7B LIN9 LINC02693 LINC02881 LINGO1 LINS1 LIPA LIPC LIPE LIPG LIPT1 LITAF LKAAEAR1 LLGL1 LLGL2 LMAN2 LMBR1L LMBRD2 LMCD1 LMF1 LMF2 LMNA LMNB2 LMNTD2
LMO1 LMO4 LMO7 LMTK1 LMTK2 LMTK3 LMX1A LNPEP LNPK LOC101059915 LOC102723971 LOC102724159 LOC400499 LOC645967 LONP1 LONP2 LONRF1 LONRF3 LOX LOXHD1 LOXL1 LOXL2 LOXL3 LPAR1 LPAR2
LPAR3 LPAR5 LPCAT1 LPCAT3 LPCAT4 LPIN1 LPIN3 LRAT LRATD1 LRATD2 LRCH4 LRCOL1 LRFN1 LRFN3 LRFN5 LRIG1 LRIG3 LRIT1 LRP1 LRP10 LRP2 LRP2BP LRP3 LRP5 LRP5L
LRP8 LRPAP1 LRR1 LRRC1 LRRC14 LRRC14B LRRC20 LRRC23 LRRC24 LRRC25 LRRC26 LRRC27 LRRC28 LRRC32 LRRC34 LRRC37A3 LRRC37B LRRC38 LRRC3B LRRC4 LRRC40 LRRC41 LRRC42 LRRC43 LRRC45
LRRC49 LRRC4B LRRC4C LRRC56 LRRC57 LRRC59 LRRC61 LRRC7 LRRC71 LRRC72 LRRC73 LRRC74B LRRC75A LRRC75B LRRC8B LRRC8C LRRC8D LRRC8E LRRC9 LRRCC1 LRRD1 LRRFIP1 LRRK1 LRRN1 LRRTM1
LRSAM1 LRTM2 LRWD1 LSM1 LSM10 LSM14A LSM14B LSM2 LSM5 LSM7 LSP1 LSR LSS LTA LTB4R LTBP1 LTBP2 LTBP3 LTBP4 LTBR LTF LTO1 LTV1 LUC7L2 LUC7L3
LURAP1 LY6E LY6G5C LY6L LYAR LYL1 LYN LYNX1 LYPD1 LYPD2 LYPD3 LYPD4 LYPD5 LYPD6 LYPLA2 LYPLAL1 LYRM1 LYRM2 LYRM4 LYRM9 LYSET LYSMD4 LYST LZIC LZTFL1
LZTR1 LZTS2 LZTS3 M1AP MAB21L4 MACF1 MACIR MACROD1 MACROH2A1 MAD1L1 MAD2L2 MADCAM1 MAEA MAEL MAF MAFF MAFG MAFK MAG MAGEA12 MAGEA8 MAGEB1 MAGEB10 MAGED1 MAGED2
MAGEH1 MAGI1 MAGI2 MAGI3 MAGIX MAIP1 MAJIN MAK MAK16 MAL MAL2 MALL MALRD1 MALSU1 MALT1 MAMDC4 MAML3 MAMLD1 MAMSTR MAN1A1 MAN1A2 MAN1B1 MAN1C1 MAN2A2 MAN2B1
MAN2B2 MAN2C1 MANBA MANBAL MANEAL MANSC1 MAOA MAOB MAP1A MAP1B MAP1LC3A MAP1LC3B MAP1S MAP2 MAP2K1 MAP2K2 MAP2K3 MAP2K4 MAP2K5 MAP2K6 MAP2K7 MAP3K1 MAP3K10 MAP3K11 MAP3K12
MAP3K15 MAP3K3 MAP3K4 MAP3K5 MAP3K6 MAP3K7CL MAP3K8 MAP3K9 MAP4 MAP4K1 MAP4K4 MAP4K5 MAP6 MAP6D1 MAP7 MAP7D1 MAP7D2 MAPDA MAPK1 MAPK10 MAPK11 MAPK12 MAPK13 MAPK14 MAPK15
MAPK1IP1L MAPK4 MAPK6 MAPK7 MAPK8 MAPK8IP3 MAPKAPK3 MAPKBP1 MAPRE2 MARCHF1 MARCHF10 MARCHF11 MARCHF2 MARCHF3 MARCHF4 MARCHF5 MARCHF6 MARCHF8 MARCHF9 MARCKSL1 MARK1 MARK2 MARK3 MARK4 MARS1
MARVELD1 MASP2 MAST1 MAST3 MAST4 MAT2A MAT2B MATCAP1 MATCAP2 MATK MATN1 MATN3 MATN4 MATR3 MAU2 MAVS MAX MAZ MBD1 MBD3 MBD4 MBD6 MBLAC2 MBNL1 MBNL3
MBOAT1 MBOAT2 MBOAT7 MBP MBTD1 MBTPS1 MBTPS2 MC1R MCAM MCAT MCCC1 MCCC2 MCF2 MCF2L MCF2L2 MCFD2 MCHR1 MCL1 MCM2 MCM3AP MCM4 MCM5 MCM7 MCM9 MCMBP
MCOLN1 MCOLN2 MCOLN3 MCPH1 MCRIP1 MCRIP2 MCTP1 MCTP2 MCU MCUB MDFI MDFIC MDGA1 MDGA2 MDK MDM2 MDM4 MDN1 ME1 ME2 ME3 MEAK7 MECP2 MECR MED12
MED12L MED13 MED14 MED15 MED16 MED17 MED19 MED20 MED22 MED24 MED25 MED26 MED29 MED30 MED31 MED9 MEDAG MEF2A MEF2B MEF2C MEF2D MEGF10 MEGF11 MEGF6 MEGF8
MEGF9 MEI1 MEIG1 MEIKIN MEIS1 MEIS2 MEIS3 MELTF MEMO1 MEOX2 MEPCE MERTK MESD MESP1 MESP2 MEST MET METAP1D METRN METRNL METTL1 METTL16 METTL21A METTL22 METTL23
METTL24 METTL25B METTL26 METTL5 METTL6 METTL8 MEX3A MEX3B MEX3C MFAP2 MFAP3 MFF MFGE8 MFN1 MFN2 MFNG MFRP MFSD11 MFSD12 MFSD2A MFSD2B MFSD8 MGA MGAT1 MGAT3
MGAT4B MGAT4C MGAT4D MGAT5B MGLL MGME1 MGMT MGRN1 MGST1 MIA MIA2 MIB2 MICAL1 MICAL2 MICAL3 MICALL1 MICALL2 MICOS13 MICU2 MICU3 MID1 MID1IP1 MID2 MIDEAS MIDN
MIEF1 MIEF2 MIEN1 MIER1 MIER2 MIER3 MIF MIF4GD MIGA1 MIGA2 MIIP MIMS1 MINAR1 MINDY2 MINK1 MIOX MIR9-1HG MIS12 MIS18BP1 MISFA MISP MISP3 MIXL1 MKKS MKLN1
MKNK1 MKRN1 MKRN3 MKS1 MKX MLC1 MLEC MLF2 MLH1 MLH3 MLKL MLLT1 MLLT3 MLLT6 MLPH MLX MLXIP MLXIPL MMAB MMD MME MMEL1 MMP11 MMP14 MMP15
MMP17 MMP2 MMP23B MMP25 MMRN2 MMS19 MMS22L MN1 MNMIP1 MNT MNX1 MOB1A MOB2 MOB3A MOB4 MOCS1 MOGAT1 MOGAT3 MON1A MON1B MON2 MORC1 MORC2 MORC3 MORC4
MORF4L1 MORF4L2 MORN1 MORN2 MORN3 MOSMO MOSPD2 MOSPD3 MOV10L1 MPC1 MPC1L MPC2 MPDU1 MPG MPHOSPH6 MPHOSPH9 MPI MPLKIP MPO MPP1 MPP2 MPP3 MPPE1 MPPED2 MPRIP
MPST MPV17L MPZ MRAP MRC2 MRGPRE MRGPRF MRLN MRM1 MRM2 MRM3 MRNIP MROH1 MROH2A MROH5 MROH6 MROH7 MROH8 MRPL12 MRPL14 MRPL15 MRPL16 MRPL18 MRPL2 MRPL20
MRPL21 MRPL3 MRPL34 MRPL36 MRPL37 MRPL38 MRPL39 MRPL4 MRPL40 MRPL43 MRPL46 MRPL52 MRPL55 MRPL58 MRPL9 MRPS11 MRPS12 MRPS15 MRPS16 MRPS2 MRPS22 MRPS25 MRPS26 MRPS27 MRPS30
MRPS34 MRPS35 MRPS6 MRPS7 MRPS9 MRRF MRS2 MRTFA MRTFB MRTO4 MS4A13 MSANTD1 MSANTD4 MSC MSH3 MSH5 MSI1 MSI2 MSL1 MSL2 MSL3 MSLN MSLNL MSMP MSRB1
MSRB3 MST1 MSTO1 MSX2 MT-ND1 MT1A MT1E MT1F MT1G MT1H MT1HL1 MT1M MT2A MTA1 MTA2 MTA3 MTARC1 MTCL1 MTCL2 MTCL3 MTCP1 MTDH MTERF1 MTERF2 MTERF4
MTF1 MTFP1 MTFR1L MTG2 MTHFD1L MTHFR MTHFS MTHFSD MTIF3 MTMR10 MTMR2 MTMR4 MTMR7 MTNAP1 MTNR1B MTO1 MTPN MTR MTREX MTRF1L MTRFR MTRR MTSS1 MTSS2 MTURN
MTX1 MTX2 MUC1 MUC12 MUC17 MUC2 MUC3A MUC4 MUC5B MUC6 MUL1 MUS81 MUTYH MVB12A MVD MVK MX1 MX2 MXD1 MXD3 MXD4 MXRA5 MXRA8 MYADM MYBBP1A
MYBL1 MYBPC2 MYC MYCBP MYCBP2 MYCBPAP MYCL MYCN MYD88 MYEOV MYG1 MYH10 MYH11 MYH14 MYH7B MYH9 MYL12A MYL12B MYL3 MYL5 MYL9 MYMK MYNN MYO10 MYO15A
MYO15B MYO18A MYO18B MYO19 MYO1B MYO1C MYO1E MYO1F MYO3A MYO5B MYO6 MYO7A MYO7B MYO9A MYO9B MYOCD MYOM3 MYOZ3 MYRF MYRIP MYSM1 MZT2A MZT2B N4BP2L1 NAA10
NAA15 NAA16 NAA20 NAA30 NAA35 NAA38 NAA50 NAA60 NAAA NAALADL1 NAB1 NABP1 NACA NACAD NACC2 NADK NADK2 NADSYN1 NAE1 NAGA NAGK NAGLU NAGPA NAGS NAIF1
NALCN NALF2 NAMPT NANOS1 NANOS3 NAP1L1 NAP1L2 NAP1L3 NAP1L6P NAPA NAPEPLD NAPG NAPRT NARF NARS1 NARS2 NAT14 NAT16 NAV1 NAV2 NBEAL1 NBEAL2 NBL1 NBN NBPF1
NBPF12 NBPF14 NBPF15 NCAM1 NCAM2 NCAN NCAPD3 NCAPG NCAPG2 NCAPH2 NCBP1 NCBP3 NCCRP1 NCDN NCF4 NCKAP5L NCKIPSD NCLN NCOA1 NCOA2 NCOA4 NCOA6 NCOR1 NCOR2 NCR3LG1
NCS1 NDEL1 NDFIP2 NDOR1 NDRG1 NDRG2 NDRG4 NDST1 NDST3 NDUFA10 NDUFA11 NDUFA13 NDUFA2 NDUFA3 NDUFA6 NDUFA7 NDUFAF3 NDUFAF4 NDUFAF6 NDUFAF7 NDUFAF8 NDUFB1 NDUFB10 NDUFB11 NDUFB2
NDUFB3 NDUFC1 NDUFC2 NDUFC2-KCTD14 NDUFS1 NDUFS2 NDUFS3 NDUFS6 NDUFS7 NDUFS8 NDUFV1 NDUFV2 NDUFV3 NEBL NECAB2 NECAB3 NECTIN1 NECTIN4 NEDD1 NEDD4L NEFH NEFM NEGR1 NEIL1 NEIL2
NEK10 NEK8 NEK9 NELFA NELFE NELL1 NELL2 NEO1 NET1 NETO1 NETO2 NEU1 NEU2 NEU4 NEURL1 NEURL2 NEURL3 NEURL4 NEUROD1 NEUROD2 NEUROG1 NEUROG2 NF2 NFAM1 NFASC
NFAT5 NFATC1 NFATC3 NFATC4 NFE2L1 NFE2L2 NFE2L3 NFIB NFIC NFIL3 NFIX NFKB1 NFKB2 NFKBIB NFKBID NFKBIZ NFRKB NFS1 NFU1 NFYB NFYC NGB NGEF NGF NGFR
NGRN NHERF2 NHLRC1 NHP2 NHSL2 NHSL3 NIBAN1 NIBAN2 NIBAN3 NICOL1 NID1 NID2 NIM1K NIN NINJ1 NINL NIP7 NIPA1 NIPAL1 NIPAL2 NIPAL4 NIPBL NIPSNAP1 NIPSNAP3A NIPSNAP3B
NISCH NIT1 NKAIN1 NKAIN2 NKAIN3 NKAIN4 NKAPL NKD1 NKD2 NKIRAS1 NKIRAS2 NKPD1 NKRF NKX2-1 NKX2-3 NKX2-5 NKX2-6 NKX2-8 NKX6-1 NKX6-2 NKX6-3 NLE1 NLGN1 NLGN2 NLGN3
NLGN4X NLK NLN NLRC5 NLRP1 NLRP12 NLRP2 NLRP5 NMB NME1 NME2 NME6 NME9 NMNAT1 NMNAT3 NMRAL1 NMRK1 NMRK2 NMUR1 NNAT NOB1 NOC2L NOC4L NOCT NOD1
NOD2 NODAL NOL3 NOL4 NOL4L NOL6 NOL7 NOL8 NOM1 NOP14 NOP2 NOP53 NOP56 NOP9 NOPCHAP1 NOS3 NOSIP NOTCH1 NOTCH3 NOTCH4 NOTUM NOVA2 NOX4 NOX5 NOXO1
NPAP1 NPAS1 NPAS2 NPAS3 NPAS4 NPB NPBWR2 NPC1 NPC1L1 NPC2 NPDC1 NPEPL1 NPEPPS NPFFR1 NPFFR2 NPHP1 NPHP4 NPHS1 NPHS2 NPL NPLOC4 NPM2 NPPB NPPC NPR1
NPR2 NPR3 NPRL2 NPTN NPTX1 NPTX2 NPY NPY1R NPY2R NPY5R NQO1 NQO2 NR0B1 NR1D1 NR1H2 NR1I2 NR2C1 NR2C2 NR2C2AP NR2E1 NR2E3 NR2F2 NR2F6 NR3C1 NR4A1
NR4A2 NR4A3 NR5A1 NR5A2 NRARP NRBP1 NRBP2 NRDC NREP NRG1 NRG2 NRG3 NRG4 NRIP1 NRIP3 NRK NRL NRM NRN1 NRN1L NRP1 NRP2 NRSN2 NRXN1 NRXN2
NRXN3 NSA2 NSD1 NSD2 NSD3 NSDHL NSG1 NSMAF NSMCE1 NSMCE3 NSMCE4A NSMF NSUN2 NSUN5 NSUN7 NT5C NT5C1A NT5C1B NT5C3B NT5DC2 NT5DC3 NT5E NTAQ1 NTF3 NTHL1
NTM NTMT1 NTN1 NTN4 NTN5 NTNG1 NTNG2 NTPCR NTRK1 NTRK2 NTRK3 NTSR2 NUAK2 NUBP2 NUBPL NUCB1 NUCB2 NUCLEOLIN NUDC NUDCD2 NUDCD3 NUDT1 NUDT10 NUDT14 NUDT16L1
NUDT17 NUDT19 NUDT2 NUDT3 NUDT4 NUDT4B NUDT6 NUDT8 NUFIP1 NUMA1 NUMBL NUP133 NUP153 NUP155 NUP160 NUP188 NUP210 NUP214 NUP37 NUP42 NUP43 NUP50 NUP58 NUP85 NUP88
NUP93 NUPR2 NUSAP1 NUTF2 NVL NXF3 NXN NXPE3 NXPH1 NXPH2 NXPH3 NXPH4 NXT1 NXT2 NYAP1 OARD1 OAS3 OAT OAZ1 OAZ3 OBSCN OBSCN-AS1 OBSL1 OCEL1 OCIAD2
OCLM OCLN OCRL ODAD1 ODAD3 ODC1 ODF2 ODR4 OFD1 OGA OGDH OGDHL OGFOD3 OGFR OGFRL1 OGG1 OGT OIP5 OLA1 OLFM1 OLFM3 OLFML2B OLIG1 OMA1 OMP
ONECUT2 OOEP OPA1 OPCML OPHN1 OPLAH OPN1LW OPRK1 OPRL1 OPRM1 ORAI2 ORAI3 ORC2 ORC3 ORC6 ORMDL1 ORMDL3 OSBP2 OSBPL10 OSBPL1A OSBPL2 OSBPL3 OSBPL5 OSBPL6 OSBPL9
OSCAR OSCP1 OSER1 OSGIN2 OSM OSMR OSR2 OST4 OSTF1 OTOF OTOG OTOP2 OTOP3 OTP OTUB1 OTUD4 OTUD5 OTUD7B OTULIN OTULINL OTX1 OTX2 OVCA2 OVCH1 OVOL1
OVOL2 OXCT1 OXGR1 OXLD1 OXR1 OXT OXTR P2RX1 P2RX2 P2RX6 P2RY11 P2RY2 P2RY6 P2RY8 P3H1 P3H2 P3H3 P3H4 P3R3URF P3R3URF-PIK3R3 P4HA2 P4HB P4HTM PA2G4 PAAF1
PABIR2 PABIR3 PABPC1L PABPC4 PABPC5 PACC1 PACRG PACS1 PACS2 PACSIN1 PACSIN2 PACSIN3 PADI2 PAEP PAF1 PAFAH1B1 PAFAH1B3 PAGE3 PAGR1 PAH PAICS PAIP1 PAIP2 PAK1 PAK3
PAK4 PAK5 PAK6 PALB2 PALD1 PALLD PALM PALM2AKAP2 PAMR1 PAN3 PANK1 PANK2 PANK3 PANK4 PAOX PAPLN PAPOLA PAPOLB PAPSS1 PAPSS2 PAQR4 PAQR6 PAQR8 PAQR9 PARD3
PARD3B PARD6A PARG PARK7 PARL PARN PARP1 PARP10 PARP11 PARP12 PARP14 PARP16 PARP3 PARP8 PARP9 PARPBP PARVA PARVB PARVG PASD1 PASK PATL1 PATL2 PAWR PAX2
PAX3 PAX5 PAX6 PAX8 PAX9 PAXBP1 PAXIP1 PAXX PBX1 PBX2 PBX3 PC PCBD1 PCBP1 PCBP2 PCBP3 PCBP4 PCCA PCCB PCDH1 PCDH10 PCDH17 PCDH19 PCDH7 PCDH8
PCDH9 PCDHA1 PCDHA10 PCDHA11 PCDHA12 PCDHA13 PCDHA2 PCDHA3 PCDHAC1 PCDHB2 PCDHB3 PCDHGA5 PCDHGA8 PCDHGB4 PCDHGB6 PCDHGB7 PCED1A PCGF1 PCGF2 PCGF3 PCGF5 PCGF6 PCID2 PCIF1 PCK1
PCK2 PCMT1 PCMTD1 PCNP PCNT PCNX2 PCNX3 PCNX4 PCOLCE PCOLCE2 PCP4 PCSK1N PCSK4 PCSK5 PCSK6 PCSK7 PCSK9 PCTP PCYOX1L PCYT2 PDAP1 PDCD1 PDCD2 PDCD2L PDCD5
PDCD6 PDCD6IP PDCL2 PDE10A PDE11A PDE1B PDE2A PDE3A PDE4A PDE4C PDE4D PDE5A PDE6B PDE6D PDE7A PDE8A PDE9A PDF PDGFA PDGFB PDGFD PDGFRB PDHA1 PDHA2 PDHX
PDIA2 PDIA6 PDIK1L PDK1 PDK2 PDK3 PDK4 PDLIM1 PDLIM2 PDLIM4 PDLIM7 PDP1 PDP2 PDPK1 PDPN PDSS1 PDSS2 PDXK PDZD11 PDZD2 PDZD4 PDZD7 PDZD8 PDZD9 PDZK1IP1
PDZRN4 PEAK1 PEAK3 PEAR1 PEBP4 PECAM1 PECR PEF1 PEG10 PEG3 PELI1 PELP1 PEMT PENK PEPD PER1 PER2 PER3 PERM1 PEX10 PEX14 PEX2 PEX26 PEX3 PEX5
PEX5L PFAS PFDN2 PFKFB2 PFKFB3 PFKFB4 PFKL PFKM PFKP PFN1 PFN2 PFN3 PFN4 PGAM1 PGAM4 PGAM5 PGAP1 PGAP2 PGAP3 PGAP6 PGBD1 PGBD3 PGBD5 PGD PGF
PGGHG PGK1 PGLYRP1 PGM1 PGM2 PGM3 PGP PGPEP1L PGR PGRMC1 PGRMC2 PGS1 PHACTR2 PHACTR3 PHAF1 PHAX PHC2 PHETA2 PHF10 PHF11 PHF12 PHF19 PHF2 PHF21B PHF23
PHF3 PHF5A PHF6 PHF7 PHF8 PHKA1 PHKA2 PHKG1 PHKG2 PHLDA1 PHLDA2 PHLDA3 PHLDB1 PHLDB3 PHOSPHO1 PHOSPHO2 PHOX2A PHPT1 PHRF1 PHTF1 PHTF2 PHYH PHYHD1 PHYHIP PHYHIPL
PI16 PI4KA PIANP PIAS2 PIAS3 PIAS4 PIBF1 PIDD1 PIERCE1 PIERCE2 PIEZO1 PIEZO2 PIGA PIGB PIGC PIGG PIGH PIGL PIGN PIGO PIGP PIGQ PIGS PIGT PIGV
PIGW PIGZ PIH1D1 PIK3C2A PIK3CD PIK3R1 PIK3R2 PIK3R3 PIK3R5 PILRA PILRB PIM1 PIMREG PIN1 PINLYP PINX1 PIP4K2B PIP4K2C PIP4P1 PIP4P2 PIP5K1A PIP5K1B PIP5K1C PIP5KL1 PIPOX
PIR PISD PITPNA PITPNC1 PITPNM1 PITPNM2 PITRM1 PITX1 PITX2 PITX3 PIWIL1 PIWIL2 PIWIL4 PJA1 PJA2 PJVK PKD1 PKD1L1 PKD2L2 PKDCC PKDREJ PKHD1L1 PKIB PKM PKMYT1
PKN1 PKN3 PKNOX1 PKNOX2 PKP1 PKP2 PKP3 PKP4 PLA2G15 PLA2G2E PLA2G4B PLA2G4C PLA2G6 PLA2G7 PLAA PLAAT3 PLAAT5 PLAC9 PLAG1 PLAGL1 PLAUR PLBD2 PLCB1 PLCB2 PLCB3
PLCB4 PLCD1 PLCD3 PLCH2 PLCL2 PLCXD1 PLD1 PLD2 PLD3 PLD4 PLD5 PLD6 PLEC PLEK2 PLEKHA4 PLEKHA5 PLEKHA6 PLEKHA7 PLEKHB1 PLEKHB2 PLEKHD1 PLEKHF1 PLEKHG2 PLEKHG3 PLEKHG4
PLEKHG4B PLEKHG5 PLEKHG6 PLEKHH1 PLEKHH2 PLEKHH3 PLEKHJ1 PLEKHM1 PLEKHM3 PLEKHN1 PLEKHO1 PLGRKT PLIN1 PLIN2 PLIN3 PLIN4 PLIN5 PLK1 PLK2 PLK3 PLK5 PLLP PLOD3 PLP1 PLPP1
PLPP2 PLPP4 PLPP5 PLPP6 PLPPR1 PLPPR2 PLPPR3 PLPPR5 PLS1 PLS3 PLSCR1 PLSCR2 PLSCR3 PLTP PLVAP PLXDC1 PLXDC2 PLXNA1 PLXNA2 PLXNA3 PLXNA4 PLXNB1 PLXNB2 PLXNB3 PLXNC1
PLXND1 PMEL PMEPA1 PML PMM2 PMP22 PMPCA PMS1 PMS2 PNCK PNKP PNLDC1 PNLIPRP2 PNMA2 PNMA3 PNMA5 PNMA8A PNMA8B PNMA8C PNMT PNO1 PNP PNPLA1 PNPLA2 PNPLA4
PNPLA5 PNPLA6 PNPLA7 PNPLA8 PNPO PNRC1 PNRC2 POC1A POC1B PODN PODNL1 PODXL POFUT2 POFUT4 POGLUT1 POGLUT2 POLA1 POLD1 POLD2 POLD4 POLDIP2 POLE POLE2 POLE3 POLE4
POLG POLG2 POLH POLI POLK POLL POLM POLR1B POLR1C POLR1G POLR2B POLR2D POLR2E POLR2F POLR2I POLR2J3 POLR2L POLR2M POLR3B POLR3D POLR3E POLR3F POLR3G POLR3K POLRMT
POM121 POM121C POM121L12 POM121L2 POMC POMGNT1 POMK POMP POMT1 POMT2 PON1 PON2 POP4 POP5 POP7 POPDC1 POR PORCN POTEH POU2AF1 POU2AF3 POU2F2 POU3F1 POU3F2 POU4F2
POU4F3 POU5F1 POU6F1 PPA2 PPAN PPARA PPARG PPARGC1B PPAT PPCDC PPCS PPEF1 PPFIA1 PPFIA2 PPFIA3 PPFIA4 PPIA PPIB PPIC PPIE PPIL1 PPIL4 PPIL6 PPL PPM1A
PPM1D PPM1F PPM1H PPM1L PPM1N PPOX PPP1R12A PPP1R12C PPP1R13B PPP1R13L PPP1R14A PPP1R14B PPP1R14C PPP1R15B PPP1R16A PPP1R16B PPP1R18 PPP1R1A PPP1R1B PPP1R2 PPP1R21 PPP1R26 PPP1R27 PPP1R2B PPP1R2C
PPP1R36 PPP1R37 PPP1R3A PPP1R3B PPP1R3C PPP1R3E PPP1R3F PPP1R3G PPP1R42 PPP1R7 PPP1R8 PPP1R9A PPP1R9B PPP2CA PPP2R1B PPP2R2B PPP2R2D PPP2R3B PPP2R5B PPP2R5C PPP2R5D PPP3CA PPP3CC PPP3R2 PPP4C
PPP4R2 PPP4R3A PPP4R3B PPP4R4 PPP5C PPP5D1P PPP6R1 PPP6R2 PPT1 PPT2 PPY PQBP1 PRAC2 PRADC1 PRAF2 PRAG1 PRAME PRAP1 PRC1 PRCD PRCP PRDM1 PRDM11 PRDM12 PRDM14
PRDM15 PRDM16 PRDM2 PRDM6 PRDM8 PRDM9 PRDX2 PRDX3 PRDX4 PRDX5 PREB PRELID1 PRELID3A PREPL PREX2 PRF1 PRICKLE1 PRICKLE2 PRICKLE3 PRICKLE4 PRIMA1 PRIMPOL PRKAB1 PRKACA PRKAG2
PRKAG3 PRKAR1A PRKAR1B PRKCA PRKCB PRKCD PRKCE PRKCG PRKCH PRKCQ PRKCSH PRKCZ PRKD1 PRKD2 PRKD3 PRKDC PRKG1 PRKN PRKRA PRKRIP1 PRLHR PRMT1 PRMT2IP PRMT7 PRMT9
PROC PROCA1 PROCR PRODH2 PROKR1 PROM1 PROM2 PROSER2 PROSER3 PROX1 PRPF19 PRPF40A PRPF40B PRPF8 PRPH PRPS2 PRPSAP1 PRR12 PRR14 PRR14L PRR15 PRR18 PRR19 PRR22 PRR23A
PRR23C PRR23E PRR29 PRR3 PRR34 PRR35 PRR36 PRR5 PRR5-ARHGAP8 PRR5L PRR7 PRRC1 PRRC2A PRRC2B PRRG1 PRRG3 PRRT1 PRRT1B PRRT2 PRRT4 PRRX2 PRSS12 PRSS21 PRSS22 PRSS27
PRSS35 PRSS36 PRSS38 PRSS41 PRSS42P PRSS45P PRSS50 PRSS51 PRSS57 PRSS8 PRTG PRTN3 PRUNE2 PRX PRXL2B PRXL2C PSAP PSAT1 PSCA PSD PSD2 PSD3 PSD4 PSEN1 PSEN2
PSG11 PSG2 PSKH2 PSMA1 PSMA4 PSMA5 PSMA7 PSMA8 PSMB10 PSMB4 PSMB8 PSMB9 PSMC2 PSMC3IP PSMC5 PSMD10 PSMD11 PSMD12 PSMD13 PSMD14 PSMD2 PSMD5 PSMD6 PSMD7 PSMD8
PSMD9 PSME2 PSME3 PSME3IP1 PSME4 PSMF1 PSMG1 PSMG2 PSMG3 PSMG4 PSPH PSRC1 PSTK PSTPIP1 PSTPIP2 PTBP1 PTCD1 PTCD2 PTCH1 PTCH2 PTCHD1 PTDSS2 PTEN PTF1A PTGDR
PTGDS PTGER1 PTGER2 PTGER4 PTGES PTGES2 PTGES3 PTGES3L PTGFR PTGFRN PTGR1 PTGR2 PTGR3 PTGS1 PTGS2 PTH1R PTH2 PTHLH PTK2 PTK2B PTK6 PTK7 PTMA PTOV1 PTP4A1
PTP4A2 PTP4A3 PTPA PTPDC1 PTPMT1 PTPN11 PTPN12 PTPN13 PTPN14 PTPN18 PTPN20 PTPN21 PTPN5 PTPN6 PTPN7 PTPRA PTPRB PTPRCAP PTPRE PTPRF PTPRJ PTPRK PTPRN PTPRN2 PTPRO
